Organism: Homo sapiens
Source: Enrichr library DisGeNET
Set type: genes associated with a disease
Resource: https://www.disgenet.org

Genes (14):
AHSP, AP5Z1, ATRX, EPO, HBA1, HBA2, HBB, HBG2, HBZ, HFE, KLF1, PSMA5, SEA, TFR2

Set: Hemoglobin H Disease
